WAY-302737
Homo sapiens, Probes & Drugs

Targets (10):
- ALDH1A1 (aldehyde dehydrogenase 1 family member A1): biochemical pActivity 4.4
- KDM4E (lysine demethylase 4E): biochemical pActivity 5.4
- LMNA (lamin A/C): biochemical pActivity 5.85
- NLRP3 (NLR family pyrin domain containing 3): biochemical pActivity 5.18
- NPC1 (NPC intracellular cholesterol transporter 1): biochemical pActivity 5.55
- NPSR1 (neuropeptide S receptor 1): biochemical pActivity 4.9
- RAB9A (RAB9A, member RAS oncogene family): biochemical pActivity 5.5
- TIMM10 (translocase of inner mitochondrial membrane 10): biochemical pActivity 5.32
- TIMM23 (translocase of inner mitochondrial membrane 23): biochemical pActivity 5.07
- TP53 (tumor protein p53): biochemical pActivity 4.9
